GO term: NADPH-iron-sulfur [2Fe-2S] protein oxidoreductase activity
Species: Bos taurus
Database: Gene Ontology annotations
Description: Catalysis of the reaction: 2 oxidized [2Fe-2S]-[protein] + NADPH = 2 reduced [2Fe-2S]-[protein] + NADP+ + H+.
Identifier: GO:0160246
Parent terms: is a oxidoreductase activity, acting on iron-sulfur proteins as donors, NAD or NADP as acceptor
Aspect: molecular function
Evidence codes: IEA electronic annotation; ISS sequence or structural similarity

Genes annotated directly (1):
- NDOR1 (NADPH dependent diflavin oxidoreductase 1): enables, IEA; ISS
